# negative regulation of motor neuron apoptotic process

Organism: Homo sapiens
Source: Gene Ontology annotations
Aspect: biological process
Evidence codes: IEA electronic annotation; ISS sequence or structural similarity

Any process that stops, prevents or reduces the frequency, rate or extent of motor neuron apoptotic process.

Genes annotated directly (3):
- VPS54 (VPS54 subunit of GARP complex): involved in, IEA
- ZPR1 (ZPR1 zinc finger): involved in, ISS; IEA
- CRLF1 (cytokine receptor like factor 1): involved in, IEA

Identifier: GO:2000672
Synonyms: negative regulation of motoneuron apoptosis
Parent terms: is a negative regulation of neuron apoptotic process; is a regulation of motor neuron apoptotic process
Regulates: negatively regulates motor neuron apoptotic process
